increased heterochromatin assembly by siRNA
Schizosaccharomyces pombe, PomBase single-locus phenotype annotations

A cellular process phenotype observed in the vegetative growth phase of the life cycle in which assembly of heterochromatin mediated by small RNA is increased.

Identifier: FYPO:0008426
Parent terms: is a increased heterochromatin assembly

Genes whose perturbation gives this phenotype (1):
- rrp6 (exosome 3'-5' exoribonuclease subunit Rrp6): rrp6delta (deletion, Other) PMID:23151475
